Set: HT-3
Species: Homo sapiens
Database: Harmonizome dataset GDSC Cell Line Gene Expression Profiles
Description: disease: carcinoma (cervix primary) (Cell Line Ontology, CLO_0004286)
Set type: cell line
Association: gene-cell line associations by differential expression of gene across cell lines
Measurement: gene expression by microarray

High expression (94):
- MTHFS (methenyltetrahydrofolate synthetase)
- S100A7 (S100 calcium binding protein A7)
- CCL18 (C-C motif chemokine ligand 18)
- AP4S1 (adaptor related protein complex 4 subunit sigma 1)
- S100A8 (S100 calcium binding protein A8)
- S100A9 (S100 calcium binding protein A9)
- CDKN2B (cyclin dependent kinase inhibitor 2B)
- CTSC (cathepsin C)
- FZD10 (frizzled class receptor 10)
- LINS1 (lines homolog 1)
- CYP24A1 (cytochrome P450 family 24 subfamily A member 1)
- ARL4D (ARF like GTPase 4D)
- UBE2D1 (ubiquitin conjugating enzyme E2 D1)
- SIX5 (SIX homeobox 5)
- KYNU (kynureninase)
- PVR (PVR cell adhesion molecule)
- VNN3P (vanin 3, pseudogene)
- FOXB1 (forkhead box B1)
- OLR1 (oxidized low density lipoprotein receptor 1)
- RCL1 (RNA terminal phosphate cyclase like 1)
- STEAP4 (STEAP4 metalloreductase)
- VDAC2 (voltage dependent anion channel 2)
- RCBTB2 (RCC1 and BTB domain containing protein 2)
- GHSR (growth hormone secretagogue receptor)
- PPP2CA (protein phosphatase 2 catalytic subunit alpha)
- DUSP14 (dual specificity phosphatase 14)
- ZNF750 (zinc finger protein 750)
- MAPK6 (mitogen-activated protein kinase 6)
- CFB (complement factor B)
- FOSB (FosB proto-oncogene, AP-1 transcription factor subunit)
- S100A12 (S100 calcium binding protein A12)
- TFRC (transferrin receptor)
- ATF3 (activating transcription factor 3)
- PGLYRP4 (peptidoglycan recognition protein 4)
- KRT17 (keratin 17)
- TMEM184C (transmembrane protein 184C)
- RARS1 (arginyl-tRNA synthetase 1)
- INSL4 (insulin like 4)
- COPS2 (COP9 signalosome subunit 2)
- APOL6 (apolipoprotein L6)
- RNF111 (ring finger protein 111)
- CDYL (chromodomain Y like)
- SOWAHC (sosondowah ankyrin repeat domain family member C)
- RARRES1 (retinoic acid receptor responder 1)
- ZFAND6 (zinc finger AN1-type containing 6)
- C1S (complement C1s)
- CASP4 (caspase 4)
- HCAR3 (hydroxycarboxylic acid receptor 3)
- NCOA4 (nuclear receptor coactivator 4)
- PI3 (peptidase inhibitor 3)
- DUSP1 (dual specificity phosphatase 1)
- FABP4 (fatty acid binding protein 4)
- SCPEP1 (serine carboxypeptidase 1)
- PTP4A1 (protein tyrosine phosphatase 4A1)
- EIF2S2 (eukaryotic translation initiation factor 2 subunit beta)
- PSMA4 (proteasome 20S subunit alpha 4)
- CASP1 (caspase 1)
- METTL5 (methyltransferase 5, N6-adenosine)
- PLCL1 (phospholipase C like 1 (inactive))
- AGA (aspartylglucosaminidase)
- MCC (MCC regulator of Wnt signaling pathway)
- USP15 (ubiquitin specific peptidase 15)
- SAR1B (secretion associated Ras related GTPase 1B)
- MED7 (mediator complex subunit 7)
- ZNF33B (zinc finger protein 33B)
- TMEM185B (transmembrane protein 185B)
- FOS (Fos proto-oncogene, AP-1 transcription factor subunit)
- PANK3 (pantothenate kinase 3)
- ORC4 (origin recognition complex subunit 4)
- PSEN1 (presenilin 1)
- RAVER2 (ribonucleoprotein, PTB binding 2)
- ICE2 (interactor of little elongation complex ELL subunit 2)
- WDR73 (WD repeat domain 73)
- SLC6A14 (solute carrier family 6 member 14)
- KLK13 (kallikrein related peptidase 13)
- ETV7 (ETS variant transcription factor 7)
- GKN1 (gastrokine 1)
- SOD2 (superoxide dismutase 2)
- RBM12 (RNA binding motif protein 12)
- DTWD1 (DTW motif tRNA-uridine aminocarboxypropyltransferase 1)
- MMP19 (matrix metallopeptidase 19)
- UBE2L6 (ubiquitin conjugating enzyme E2 L6)
- CDC37L1 (cell division cycle 37 like 1, HSP90 cochaperone)
- HSPB3 (heat shock protein family B (small) member 3)
- BLCAP (BLCAP apoptosis inducing factor)
- PFDN4 (prefoldin subunit 4)
- AGGF1 (angiogenic factor with G-patch and FHA domains 1)
- BLZF1 (basic leucine zipper nuclear factor 1)
- CLINT1 (clathrin interactor 1)
- SSB (small RNA binding exonuclease protection factor La)
- PLS3 (plastin 3)
- SERPINB1 (serpin family B member 1)
- MINDY2 (MINDY lysine 48 deubiquitinase 2)
- ADAM29 (ADAM metallopeptidase domain 29)

Low expression (162):
SGF29, XPO6, ZNF250, ZNF85, PRAF2, CLN3, FUZ, ZNF440, STX10, SIRT2, ZNF14, CECR7, SBNO2, SAP130, LOC157562, NSUN6, STK11, ZKSCAN7, SLC39A4, NT5E, PORCN, LOC440895, ASIC3, CDC34, GRIP2,
RPS28, GTF2E2, SEC14L1, ARR3, OR2F2, SRGAP2, HTT, ZNF124, RNFT2, CA5BP1, BET1L, NPY2R, JAK3, FKBP8, DTNB, BTBD2, MKLN1, CCNI, PEX6, MYO9B, MAPRE2, HTRA2, EPS15L1, GRK5, PAPSS1,
IRF4, SIGMAR1, GRB2, MOCS1, SMG6, WDR13, APBA3, CRAT, ASPSCR1, CELA2A, GATB, GUSB, ZNF395, EFCAB14, PNMT, TM4SF5, BRF2, ESYT1, GTPBP3, GP1BA, CACNA1A, SULT1C2, SIDT2, TTC3, MBD3,
GYPB, CACNB1, PLEKHO2, STK25, ATP7B, OTUD3, IP6K1, MALT1, SGTA, ARL3, RP2, ZMYM3, SORBS3, ABHD17A, EXTL3, NTRK1, ABHD10, ATP6V1F, GDF11, ZNF20, ATXN2, CHRNB3, CARM1, ZEB1, ANKRD28,
MCF2, PEBP1, TNKS, EMP3, KIFC3, C5, CHMP6, RNF167, SULT1A1, SERTAD2, B3GALT1, VASH2, LIPE, ZFP37, COG7, CUEDC2, TOP2B, GPKOW, METTL9, PDLIM3, VPS26C, PIP, OLFML2B, SYNPO2, SARAF,
APOC4, CBX5, SLC17A5, DDX6, ELOVL6, TUBB1, DNMBP, GSTM1, MAPK3, RFNG, TAC1, KDSR, NDUFS7, UNC45A, RASAL1, BLTP1, KLK3, LMF2, TOX, MOBP, SLAMF7, PIK3CG, UBA1, PHC2, ZNF668,
PMM1, SULT1A3, PRKCA, HDAC7, RYR3, SCT, SATB1, LEPROTL1, RNF216, RASSF2, CDC42SE2, MAK
